Organism: Homo sapiens
Source: miEAA, NPInter precursor

microRNAs (2):
- hsa-mir-137
- hsa-mir-216b

microRNA set: 42249
